Gene set: SLC18A2
Species: Homo sapiens
Database: Harmonizome dataset Pathway Commons Protein-Protein Interactions
Description: solute carrier family 18 (vesicular monoamine transporter), member 2. The vesicular monoamine transporter acts to accumulate cytosolic monoamines into synaptic vesicles, using the proton gradient maintained across the synaptic vesicular membrane. Its proper function is essential to the correct activity of the monoaminergic systems that have been implicated in several human neuropsychiatric disorders. The transporter is a site of action of important drugs, including reserpine and tetrabenazine (summary by Peter et al., 1993 [PubMed 7905859]). See also SLC18A1 (MIM 193002).[supplied by OMIM, Jan 2011] (NCBI Entrez Gene Database, 6571)
Link: http://www.ncbi.nlm.nih.gov/gene/6571
Set type: interacting protein
Association: protein-protein associations from low-throughput or high-throughput protein-protein interaction data
Measurement: association by data aggregation

Genes (21):
CPLX1, CSNK1A1, CSNK2A1, CSNK2A2, PARK7, PPFIA1, PPFIA2, PPFIA3, PPFIA4, PRKCA, RIMS1, SNAP25, STX1A, STXBP1, SYN1, SYN2, SYN3, TH, TSPOAP1, UBC, UNC13B
